positive regulation of striated muscle tissue development
Macaca mulatta, Gene Ontology annotations

Any process that activates or increases the frequency, rate or extent of striated muscle development.

Identifier: GO:0045844
Synonyms: up regulation of striated muscle development; up-regulation of striated muscle development; upregulation of striated muscle development
Parent terms: is a regulation of striated muscle tissue development; is a positive regulation of muscle organ development; is a positive regulation of muscle tissue development
Regulates: positively regulates striated muscle tissue development
Child terms with annotated genes: positive regulation of skeletal muscle tissue development (12)
Aspect: biological process
Evidence codes: IEA electronic annotation

Genes annotated directly (1):
- MRTFB (myocardin related transcription factor B): involved in, IEA

Further genes annotated to more specific terms (12):
ACTN3, CTNNB1, DLL1, IGF2, LMOD3, MEF2C, MYF5, MYF6, MYOD1, MYOG, SHOX2, WNT3A
